Organism: Arabidopsis thaliana
Source: Plant Cistrome DAP-seq (O'Malley et al. 2016) (part 1 of 2)
Assay: DAP-seq on PCR-amplified, unmethylated leaf genomic DNA
Peaks: 14724
Target rule: peak summit from 1,000 bp upstream to 200 bp downstream of the gene start

Genes with a peak near their start (5274):
AT2G22050, AT5G42200, AT5G26620, scpl44, AT5G08010, FKBP15-2, AT4G00910, CID7, AT4G24805, emb1129, ETFALPHA, AT1G02290, SEOR1, LACS4, AT5G03640, MP, AT4G19890, EXPA4, IQD5, AT1G12080, NADP-ME1, AGL6, AT5G20060, MTHFR1, AT4G16080,
AT5G49800, AT4G33980, AT5G60720, AT1G21350, AT5G01140, AT1G73770, PGL4, AT2G21188, AT3G04050, AT5G10750, AT3G52520, AT5G66817, KICP-02, BLH5, WRKY65, AT1G61240, NAC085, AT3G17740, HB33, AT5G49850, AT4G38781, MCM5, AT1G05920, TMKL1, AT2G16020,
BGLU10, TPLATE, XIK, SDG11, AT3G11930, AT5G02910, AT4G22900, AT5G13610, IMPA-5, AT1G34047, AT2G41550, AT1G43810, AT3G60320, AT5G57730, AT5G59270, AT1G47340, AT5G56050, AT3G51990, AT3G59080, AT5G12950, AT1G18610, FED A, AT3G27325, AT1G66460, MPK4,
AT5G60470, AT1G77480, VHA-A2, UGE5, LPPepsilon1, AT1G03810, AT1G66235, AT3G17410, AT1G15330, FRA8, AT2G10537, AT1G36070, REV1, RR22, RABA4C, AT4G31660, AT4G06688, AT1G64290, RAP2.4, PIP5K9, PUB17, AT4G23930, ESP1, AT3G54570, ORP4C,
AT1G53625, STP4, IMPA-7, AT2G04750, EBP, AT5G28010, PIP1B, AT3G05746, AT5G60650, RMA2, UNE12, AT3G56130, ABI2, AT3G01660, AT1G11175, BPC3, NPGR2, AT1G68960, AT1G04660, AT1G29357, AT1G49220, AT3G06455, AT1G79030, NRT2.3, AT5G38000,
CLPB2, IAA18, AT3G09800, TRM12, AL7, AT4G19970, COR27, AT2G14830, AT3G60040, AT2G16990, HOS1, ANTR2, NPH3, AT1G57720, AT3G49820, AT2G24615, AT3G62970, AT1G23074, DBP1, PAO5, AT1G74300, GATA23, BBX12, AT5G49530, AT3G48208,
AT5G36920, AT3G50764, AT4G01610, AT1G34560, AT3G15357, AT4G39040, AT3G59950, CPK33, AT3G48440, AT3G04732, AT1G11550, AT5G26740, AT1G75490, ATHB-15, AT2G37050, ATM1, AT5G03310, HB1, COBL7, AT1G27250, AT5G47310, AT4G11450, AT5G66580, AT3G53070, MIR399c,
AT5G41960, AT5G53420, RIP2, AT2G34585, AT5G48500, AT1G63810, AT2G13295, AT5G52010, RABB1a, AT1G54790, AP2, AT1G11170, AT1G28160, ATCHX7, LAC8, AT1G34320, AT1G10750, AT4G32265, AT3G54500, AT1G77655, AT5G01890, CIL, BSL2, AGD6, GBF6,
AT1G23150, AT3G04960, AGD13, BOR1, AGL49, SCPL7, AT3G18900, AT4G37690, AT1G19000, BZIP27, AT3G45525, ckl12, AT3G21450, ABCB21, AT3G23420, AT3G62870, AT3G09890, AT1G48540, AT2G42660, AT2G40390, AT5G38650, AT5G53486, AT1G09580, SUVH1, DAG2,
AT3G42130, AT-HSFB2B, VEL1, CLO4, MIR867, CW9, AT4G34588, CYCA1;1, EIF4A1, TRM14, AT5G51795, GSTT2, MIR159b, SK20, AT3G06330, MYB82, AT2G22795, PRA1.G2, AT1G04985, AT1G74120, AT5G04310, ARFB1A, AT2G41330, ATB' DELTA, PHOT1,
AT5G01445, ATZW10, PYD1, ERD4, AT1G53790, AT1G77830, AT4G17720, GSTF11, AT3G16220, MYB3, UGD3, AT1G06137, LCR82, GUS3, JMJ18, AT2G17300, AT2G03260, AT1G47680, VLN2, AT4G17360, AT5G27140, SEU, AT4G04340, AT1G24000, AT5G06540,
AT1G14200, AT4G24175, AT4G33400, AT3G20730, PRMT3, AMY3, AT5G08780, LEW1, AT5G59360, SUMO3, AT2G32210, AT2G38610, ArRABA1h, MIR417, AT1G51400, EDA14, PWP2, LHW, ERF10, BUBR1, AT4G05170, NUP1, AT1G18470, ckl5, AT5G38570,
AT4G13450, EMB1444, HD2C, AT2G39855, AT5G06670, AT2G36570, AT1G49200, AT5G05010, AT1G49170, AT3G22940, AT2G39805, ENODL12, U3B, AT3G27140, RS31a, AT2G20080, SPL12, MEE62, AT3G52260, IAA15, AT2G47960, AT4G37225, AT2G01422, VAMP713, AT5G45920,
RLK902, PME3, RR2, AT1G09040, MIR172d, AT5G05830, MYB69, AT3G46190, AGL90, AGL66, AT3G54270, PP2-B14, MEF3, AT5G46550, CYP709B1, AT3G46875, AT5G05965, LCR30, AT2G01210, AT3G44820, AT3G27835, AT5G02435, SAHH2, ATTPS6, CIPK15,
DUR, AT2G18070, AT1G24388, AT4G05260, AT1G28007, AT1G09440, AT1G76280, AT3G46240, AT5G64220, AT2G27740, AT4G39970, CYP71B12, RRS1, AT1G17960, ASG8, AT2G30115, AT3G13740, CLE42, SRS5, AT1G04430, BZO1, AT1G15730, NGA4, AAE12, AT5G62660,
AT3G19550, AT4G39240, bHLH121, AT2G03580, UMAMIT9, BZS1, AT5G39450, ARA6, AT4G12790, AT2G20060, AT1G75810, AT3G02710, FRS4, AT4G13650, AT4G33870, NEK5, emb2204, AT1G24210, POL, MES7, AT3G27027, AT5G23400, WOX14, AT1G15430, CPSF160,
CWINV2, TAPX, RLP55, AZG2, AT5G54550, AT5G60330, AT1G01840, SD1-29, AT4G19200, FAD2, AT4G38810, AT2G20142, scpl20, AT3G63240, PFA-DSP3, AT3G03880, AT5G06660, LPPbeta, AT1G61730, AT1G15420, AT1G77290, PAP1, AT1G72120, AT1G71970, RPL12-B,
LCR16, AT1G55525, AT3G20380, AT1G50325, AT3G05910, AT5G27220, YSL8, AT1G14390, AT5G15950, CYP711A1, RPS2, AT1G70380, AT2G37580, AT1G64610, LACS3, SERK2, BAS1, AT4G15242, RAC10, AT2G25482, AT4G32970, AT4G17960, AT5G57500, ACDO1, AT1G77060,
E2F3, AT5G22780, CPK28, IQD13, AT1G21327, ERF104, AT5G02440, AT1G03720, AT2G25697, PLDP2, AT3G61390, ZCF61, BBX28, PDIL2-3, PLP3a, AT5G23405, AT5G05190, PIN4, AT1G47670, WRKY66, TRN2, PTI1-4, AT5G08770, AT2G02060, AT4G19360,
GSL12, AT2G42080, AT1G14650, AT2G25220, KINESIN-13A, AT1G15090, MEE55, AT1G13040, AT1G69900, AT5G03750, AT4G34400, MFDX2, AT3G54080, AT5G09463, AT1G57830, AT1G77220, SHP1, AT1G05670, AT1G63730, AT1G63855, AT1G65810, WPP1, AT1G19170, AT1G71700, AT3G24180,
HSL1, AT4G16770, SDH8, EXL6, AT3G32130, AT1G64620, ECA2, AT3G45555, MAPKKK9, AT2G46200, FIM1, AT1G06340, EMB3105, AT1G48390, AT1G68390, BRL2, AT5G07040, AT5G24010, AT1G62181, AT5G18650, NUDT17, AT3G48131, AT4G37280, BGLU41, AT3G58877,
AT3G54390, AT2G07190, AT3G04350, AT4G08170, AT5G49050, AT2G17630, AT5G22430, AT1G72416, AT2G15345, AT4G19740, AT4G24060, AMSH2, AT1G30860, AT1G07120, AT2G20597, AGP4, TIR1, OFP12, TTR1, AT4G27560, CPK13, ERL2, AT5G10460, CYCB2;4, PLR1,
OMT1, AT5G35525, GTA2, PIN6, OBP3, AT5G45910, AN, PSK6, AT5G53205, CYP51G1, Tic22-III, LPPgamma, AT2G44210, AT1G53120, AT1G18810, AT1G09980, NAC053, AT3G43402, AT2G39950, AT3G05741, GAE6, ABCC13, AT3G52900, HSFC1, AT4G19060,
AT1G22490, AT5G11130, ENODL4, PAP13, SWEET3, AT2G21480, AT5G08480, MLO6, AT1G08590, AT2G07042, CNGC8, AT3G02400, AT3G05250, AT5G19590, AT4G19160, SRF6, AT2G28140, FRA3, AT3G28710, AT1G09575, AT2G25480, AT4G20760, AT1G32928, AT5G16360, AT4G07786,
AT2G32295, AT3G61790, AT5G15560, ELF4-L3, SPL15, Fh5, AT5G02510, AT3G55430, GRF5, AT1G68330, AT1G24577, AT3G25200, AT5G67340, ABCI7, AT3G43833, CYP703A2, AT3G58380, sks17, FKBP13, TRM10, AT5G47740, ATCSA-1, AT5G11470, ECA1, GSTU4,
NADP-ME4, AT4G10390, AT1G54775, AT3G15420, TGA9, AT2G25070, AT1G23460, NTMC2T6.2, cPT8, AT2G20320, AT1G62310, AT1G19930, RABC2b, CKA3, AT5G08350, DPE2, AT4G15690, UPL4, AT1G31319, MYB111, RUXF, AT4G17370, AT4G17245, AT2G17140, AT2G34290,
AT4G06676, AT4G12917, FBS4, DTX35, AT2G19582, AT1G09400, ATMAK3, AT1G14820, AT3G03550, AT1G06710, RBP47C, LOV1, RPL, GLP5, SUMO5, B120, AT5G02570, AT2G18240, AT1G28060, AT5G24000, AT2G03822, cpHsc70-2, AT2G40520, AT1G11030, AT4G11560,
AGL48, EXPA15, AT4G09040, AT2G39860, AT5G19060, AT3G50910, AT3G17950, BPC2, AT1G70782, AT1G10120, AT3G45577, AT5G38750, NAC096, GLIP6, AT2G21130, AT3G07710, MYB22, GPP1, AT2G38970, RUG1, ARR9, AT5G41050, AT1G78250, AT5G59350, AFB4,
AT1G55840, AVP1, ABCC11, AT3G61950, PUB29, AT4G37240, AT4G31460, AT1G36095, AT3G10015, ARF17, AT4G15640, AT1G03370, AT5G35735, AT1G51110, PERK8, AT5G41060, SKIP5, AT1G42700, AT1G78940, TRIP-1, ACS11, AT2G34040, AT4G12735, AT2G44430, UBL5,
AT1G54980, Pnsl5, AT2G36916, AT2G14070, AT1G73875, AT5G17270, BSK6, AT4G00560, AT1G19600, AT2G31540, AT2G31930, AT5G40470, AT4G36430, HAT2, SRO3, AT1G24095, AT3G49930, AT4G37110, MES11, AT1G51570, AT1G15600, AT3G02760, FAB1, AGL94, HVA22D,
GATA14, AT1G13605, GRF1, AT5G49380, AT5G17730, AT4G21630, AT3G21080, AT5G17570, CYCB3;1, NCRK, AT3G50550, AT1G60160, AT4G02660, AT5G24430, CNGC13, AT2G34080, AT5G14495, AT1G10610, CYP76C5, WIH1, AT4G25433, AT3G07120, AT1G01710, AT5G55055, AT1G62030,
AT2G22070, RKL1, AT1G70130, AT5G56260, AT3G51340, AT5G22340, GLR2.7, AT2G23780, AT4G10490, DPB, UMAMIT41, AT3G19100, LCR62, AT3G61700, LUG, SCL3, AT2G28120, AT1G75070, AT3G18930, IDD1, ABCD1, AT1G51340, AT2G15730, AT2G39795, FOLK,
AT1G67530, SPK1, NAS4, AT3G23255, AT4G37295, AT2G34670, AT2G20030, AT5G03795, AT3G51130, AT1G80930, CRN, AT3G44330, AT2G24440, AT5G46780, AT5G47980, NRT1.8, AT1G33710, AT1G79620, AT4G20430, AKINBETA1, AT5G04885, AT5G47440, HA11, TCP14, AT5G37940,
AT2G04070, SFR6, AT5G06490, UAP56a, DSS1(I), AIP2, VAL3, ARF10, BAM4, SQE6, AT4G00030, AT2G48030, AT1G80620, TLP9, AT5G12420, GLR3.6, AT5G37790, DOT5, AT5G20940, AT2G38680, AT5G25265, PFA-DSP1, AT1G30080, MCA1, AT3G45800,
AT3G14205, MTM1, AT4G02425, AT3G28899, NFU3, AT5G41740, CMT2, AT1G31310, GDCH, RHM3, GID1A, HB28, AT3G44970, AT3G06620, AT2G41233, MIR830, AT3G62620, PD1, AT5G04120, AT5G26300, AT3G59750, AT1G72580, AT5G50120, AT5G51190, ZFN1,
AT3G18670, BRL1, MEE11, TAF2, AT5G49370, AT1G28710, AT1G34640, CUL1, AT4G14020, MLP165, AT5G48657, AT2G18920, AT1G70185, AT3G05220, AT5G56890, FBH2, AT3G52990, SUT4, AT4G31280, AT2G44660, ATB BETA, AT3G09980, IRE1-1, AT2G41730, AT3G29036,
AT1G13670, AT1G50380, GH9C3, AT4G09660, DAG1, ECT4, AT5G63063, AT5G56060, XEG113, AT5G65990, HO4, AT5G16030, AT5G48595, AT3G20200, AT2G17880, AT5G24355, AT5G13310, CRR2, CID10, AT4G33985, AT1G17744, AT2G18750, AT3G01960, AT1G18745, AT3G07760,
AT4G18630, AT1G07128, AT5G56530, HL, AT1G68380, GLIP3, CPK25, UVH1, AT1G19160, AT2G30740, PP2-A2, AT5G66500, AT5G48200, AT3G43220, AT1G72210, AT1G11940, TCH4, PGIP1, EDA9, AT1G73610, AT5G49215, AT3G27050, GSTF6, TLP3, AT1G18210,
AT3G29255, AT2G33680, RHS17, AT1G02074, AT5G03330, AT1G25320, AT2G40230, CRK1, ARA-2, KNU, AT4G30350, AT5G38620, AT2G16630, AT1G10095, AT3G44160, IDN2, AT4G33900, AT5G48175, AHL18, AT4G39170, AT1G05910, RCAR1, AT2G40360, BBX16, AT2G17110,
SCAB1, NDP1, AT5G07980, AT2G31480, IAGLU, NAC050, AT3G22020, AT5G59732, TAS1A, AT4G07950, LPP3, AT1G49960, AT2G30620, NF-YA3, AT5G66950, RAD51C, AT2G44800, MIPS1, COP1, AT3G17120, AT3G02910, AT3G13680, AIRP2, AT2G46900, MEE22,
AT3G45400, AT2G46380, AT1G80870, AT1G02710, AT2G44130, AT2G24410, AT1G17780, GATA12, MIR399a, OFP17, KUF1, AT2G38590, MYB96, AT1G15060, AT5G47690, AT3G15430, IAA16, TGA6, AT4G18570, EOL1, AT1G36970, HSF1, CSD2, AT2G39390, AT1G53023,
AT2G28510, AT3G04590, LPR2, JAL23, AT2G24810, NF-YC3, AACT1, AT5G58784, AT5G64320, AT5G08680, AT3G60810, AT5G41450, EMB2369, AT3G03930, AT5G14940, ACYB-2, ARI8, XYLT, AT5G63630, AT2G20625, AT5G52070, GAUT1, AT1G15450, AT5G25410, AT2G46460,
AT2G16340, AT4G01990, AT1G36100, ET2, AT1G63420, RAD23D, AT1G73760, TLP-3, AT1G22890, AT1G55950, AT1G29320, AT5G14970, AT3G47150, AT2G35170, AT2G37420, PHYE, AT4G38380, AT1G28730, AT1G06810, TOC132, AT5G66440, AT1G01830, AT3G50123, AT5G53960, MNS2,
AT5G45973, DRNL, SPX2, AT4G36988, AT3G25727, AT3G27809, AT1G24575, AT2G46810, AT2G43945, PSAG, AT3G18180, AT3G20898, AT2G20595, UGT73B3, BAM3, PUM7, AT1G73390, STK, AT2G18770, AT5G33370, AT1G64700, AT2G01990, AT3G14780, AT4G08160, ACHT5,
AT1G24330, ACI1, SULTR2;1, alpha-ADR, AT3G16350, AT1G29160, AT4G35733, AT4G39110, NLP7, AT3G23160, AT3G46720, AT3G29280, AT3G59290, PUM11, RPT2, HSP91, AT1G16080, PRS2, AT1G61890, AT1G18070, emb2076, AGAL2, AT2G48100, LOG4, AT2G20463,
AT4G03565, AT3G16070, CHX21, AT5G20160, AT2G39725, MUB1, LCR23, AT5G05840, AT5G67550, AT4G31100, AT3G06150, GUT1, AT1G24200, AT5G40720, AT3G50350, ADS1, SCO3, AT5G18661, AT5G44578, AT2G17530, AT4G33140, AT5G25240, SRT2, AT5G61120, F8H,
AT5G05220, AT5G10235, COI1, AT5G07330, EIF4A-2, AT4G10680, SPP2, CB5-B, PRF1, KCS19, PSRP2, AT2G42970, AT3G28540, BNQ2, AT2G04305, AT5G18490, EDE1, AT3G49540, EML2, SK6, AT4G09880, VLN4, PAP15, AT3G49790, AT1G80510,
AT4G01960, NRPB3, SULTR1;3, CYCP3;2, AT4G18975, WRKY31, ARGAH2, AT5G54400, HA5, AT3G27150, AT5G02940, AT2G27505, AT2G34150, AT5G07860, AT2G32820, AT3G45460, AT5G41650, AT5G53050, AT1G07520, AT1G51300, PID, AT2G13630, AT2G25790, AT2G43120, BBX14,
AT2G18150, AT5G38212, AT4G17660, BET10, FAS2, MEE47, EXO, AT1G72570, AT5G15845, XLG2, GXM3, HSFA2, AT3G23390, AT3G53580, AT4G36590, AT3G60520, AT1G55590, CHI, NP2, AT3G48230, CYP81D1, AT4G38052, AT1G28750, DEK1, AT2G41835,
MYB101, EMB1467, AT4G14450, AT3G24535, IRT3, COL2, AT2G02870, ARF9, SPDS1, AT2G13900, AT3G17265, AT1G66855, AT1G68238, AT1G31940, AT4G24050, AT1G67640, AT3G22510, AT1G15740, ASE1, AT1G66360, GATL2, CYCP4;1, HDG1, AT1G19320, AT4G28300,
AT4G13590, ATGA2OX3, AT4G34600, AT2G37035, ACT1, AT3G06340, AT1G14580, AT5G62910, AT2G27650, BGLU40, AT1G77750, AAE17, AT2G20620, AT5G47190, AT1G16680, AT4G26483, EC1.2, AT5G18840, LOX6, LCR, AFB5, EOL2, AT5G05710, AT5G55855, AT5G12043,
AT3G16940, AT3G11390, FPS1, AT4G09930, LpxK, AT3G47590, AT2G05920, AT4G19530, LHCA4, AT5G56040, LHCB2.1, AT1G70110, UGT71C3, AT4G33170, AT1G47370, AT1G12600, NP3, AT5G06043, AT3G57450, AT5G56480, AT3G16565, AT1G56553, AT1G05060, Hop3, AT4G10890,
AT3G18580, AT2G03180, AT4G15270, AT1G55960, MIR319a, AT1G44608, AT4G04670, ICU2, PSAT, TBP2, AT4G35360, AT4G22305, AT3G51980, AT4G28290, PHP, AT5G06330, AT1G13380, Hsp70-2, CUC1, AT1G43010, HTA11, AT3G56580, AT4G13580, UCC2, AT5G51880,
AT1G69570, DCL3, CDKD1;1, AT2G31920, AT3G42660, AT1G11120, AT3G45252, AT5G36200, AT3G09160, AT1G61105, AT2G28310, NAC075, AT5G44580, AT4G03635, AT3G04250, AT5G63290, AT3G59590, AT5G03440, SON1, AT5G40855, AT5G56220, AT3G49450, AT5G46010, GATA3, AT5G60400,
AT1G12423, AT3G47980, AT2G21860, AT5G04980, AT4G00250, AT3G15351, AT3G22580, AT4G27415, GRP-3, GSTU25, AT3G22270, IMPA-9, AT4G13505, AT2G19850, AT5G59210, AT3G47120, VPS35C, ACT9, AT2G18400, AT5G17670, NAC100, WOX13, CLE41, AT5G61445, AT1G15400,
SK1, CID9, TOE2, PRS, AT5G19950, ATPMEPCRD, PTB1, AT1G70630, AT5G57130, AT5G35475, AT2G25910, CYTC-2, AT5G11370, AT4G01330, AT5G56920, ERD15, AT3G25795, AT5G42504, AT4G25790, BXL1, UGT72B3, AT5G64341, AT4G15830, GRX480, AT4G00130,
AT1G58400, AT4G26660, AGO10, RAB1A, cPT9, AT4G10265, AT3G28630, AT3G13000, AT3G08762, AT1G76290, AT1G20823, AT2G34190, AT3G13310, RPS17, MIOX5, AT1G71360, AT5G45120, AGP23, NTL, AT5G57720, AT3G50030, ATSPS4F, AT1G22460, AT1G36920, AT5G59830,
NUDX15, AT5G28400, AT5G40155, AT4G39235, AT3G27040, AT4G09462, AT1G16220, AT4G13530, NAC045, AT2G18630, AT3G08030, AT3G22022, AT1G66610, CYP702A8, FBW2, AT5G49015, AT5G04380, AT2G19796, DI21, AT2G03570, AT5G55650, AT3G58770, AT2G10975, LD, DPMS3,
TLP1, NAGS2, EXT3, HSP1, TBL36, AT1G54450, AT4G04320, SDH6, ANL2, AT4G25580, PME5, AT3G56760, BRCC36B, URH1, UGT85A5, LCR12, AT3G42830, BZIP9, HAG2, AT5G54580, CYP712A1, ABCG18, RLK4, ACS7, AT3G05327,
AT3G24420, AT1G32670, AT4G20095, AT3G16530, AT1G47970, DWA2, AT5G65920, AT4G17810, AT1G26558, AT3G43430, AT1G47740, AT1G11210, AT2G39980, AT5G42905, AT5G03870, PAP20, MIR397a, AT2G01680, EIN3, AT1G26235, CIB5, AGO3, AT5G40620, AT3G17155, AT4G04650,
AT2G43440, AT1G14180, NET2D, AT2G40780, AT4G27595, AT5G22210, AT2G29780, BKI1, CSLA10, AT1G03540, AT5G50290, AT1G29620, AT2G14878, AT3G12730, LAS, AT5G06020, AT2G24513, EMB1691, AT1G33340, PRN, SURF1, TIFY8, AT3G44580, SFH3, AT1G70390,
AT5G66420, NAF1, AT1G79480, AT5G62080, AT1G07200, CLE44, AT5G44565, AT3G17940, DUF9, EMB2279, emb1427, AS1, ARF3, WRKY2, EB1a, AT3G24190, AT3G62580, AT5G10570, AT4G22560, AT2G23700, AT5G07940, AT4G24710, AT3G62040, AT4G35370, AT5G65660,
AT2G16360, AGL71, GMII, AT3G54760, AT2G24370, AT5G57887, SNAP29, CID12, AT5G58900, MEE49, ROPGEF13, WAK5, AT4G19440, EHD1, AT1G77150, AT1G12000, AT5G26848, AT5G24240, AT2G32000, AT1G02300, AT4G36520, AT4G30040, MEF21, AT2G19420, AT1G22160,
LAC13, AT3G50800, AT2G25460, UNE9, AT4G11790, AT2G32275, AT3G21300, LYM1, AT5G65687, AT5G61140, BAP2, AT1G23130, GH9B18, CNGC14, SUS3, OFP5, VATG3, AT1G76580, AT5G41620, AT2G40110, AT3G10180, AT1G55200, AT3G44810, AT3G45630, PYR4,
AT2G25130, MIR166f, AT4G38500, DREB2B, G18E, CRR4, AT5G22530, AT5G37160, AT5G15820, AT1G11960, BOA, AT4G34320, AT3G30345, CWLP, BRG3, UGT75B1, AT2G29790, CO, AT1G29980, AT1G64920, RDUF2, ARCK1, AT3G62422, MYR1, ATGP4,
XBCP3, AT2G16880, XPB1, AT2G17540, OVA1, AT1G69420, PG1, AT4G29450, AT4G16680, AtHB23, EXPA9, AT5G53020, AT1G75890, TCP20, AT4G26488, UBP18, BEL10, AT1G06149, AT1G48840, AT1G62660, AT5G46960, AT3G59730, IQD25, VPS41, AT4G30620,
AT3G09010, RRP41, AT3G02360, AT3G28958, AT5G64401, AT3G58020, HLL, HP6, PYR1, AT4G02410, GALT1, AT2G33490, AT4G32930, WRKY4, LON1, ACA1, AT1G63430, AT2G20050, WRKY27, AT1G20540, CPL4, BSK7, LOG5, AT4G14250, ENODL5,
AT1G34500, OBF5, AT2G40480, AT2G44255, AT3G17270, AT3G33187, UGT76E1, SHW1, AT5G48385, AT1G34440, CP31B, AT3G51750, AT3G46420, CRF12, IQD6, CYCA3;4, GSTF10, AGL18, AR401, AP3, AT3G57970, TOM20-3, PTM, DHDPS1, AT4G37100,
AT3G25030, PP2CA, SRO2, AT4G14548, TPS5, CYP77B1, AT5G19730, NAC6, AT5G10350, AT1G74630, AT1G20735, GATA27, AT4G14200, AT1G14340, AT5G05330, AT1G29290, AT5G12236, AT3G46700, AT1G71870, AT3G30230, AT5G01440, GA2OX4, AT5G17795, MIR407, AT4G14096,
GID1C, NAP, AT5G02140, GFAT, PUM13, AT3G47347, PI, SPPL3, UBQ1, NAC020, ATL4H, ERF4, AT5G05420, BGLU36, AT4G11680, ZML2, AT4G06490, ECIP1, AT5G67350, AT1G76140, BBX15, AT5G01720, AT1G73430, AT4G16140, AT2G45340,
AT5G40545, BRL3, VAT1, HEB1, AT1G11925, BZIP53, AT1G68220, AT4G23380, AT3G25120, AHP3, AT5G48980, AT1G34150, EMB2794, AT3G59230, BBX30, AT5G57410, SPL5, AT5G25590, BAM2, HIPP27, AT3G58210, AT1G70150, AT5G43450, MYB0, MAP70-2,
AT2G36340, AT3G15395, AT5G36260, AT4G11570, SUP, AT3G02700, AT1G75980, TMT1, BGAL9, AT3G59350, PHO1, AT1G51538, AT2G22482, AT2G32190, AT1G14910, AT1G76994, AT4G29960, LCR66, NET1C, AT5G38340, AT3G59570, AT4G00270, NUDT22, ATSTE14B, XPB2,
AT1G80940, IQD12, AT5G39580, AT2G42040, WRKY62, AT3G25660, AT4G34555, AT2G35360, AT1G50820, AT5G05790, AT1G48745, AT3G13433, MEE40, RPF3, AT5G48465, AT5G10650, LEP, AT1G48220, AT4G37380, SRF7, CBF4, RLP56, AT1G51355, AT3G50780, HISN6B,
UVH6, AT1G78882, UNE10, AT4G19950, CA2, AT5G07170, AT3G51620, ARI10, AT1G71110, AT4G14990, AT1G45010, AT2G24420, CKS, NAC062, AT3G17550, AGL65, AT3G21338, AT3G59150, CYP86A2, LACS9, GPK1, AT5G17980, AT1G14460, AT4G08176, AT1G21528,
AT2G34200, AT2G32315, AT3G48420, SERK1, AT5G37840, PUB22, AT3G13930, HIS4, AT4G12830, AT5G56745, AT5G44080, AT5G16010, AT4G31270, AT3G21710, CRK3, AT4G17240, AT1G65780, AT1G23149, AT5G41730, AT3G47800, HERK1, PFA-DSP2, AT5G50090, ERF8, AT4G14820,
AT1G07220, GLR2.2, AOX2, AT4G05018, AT2G44000, AT1G31760, AT3G59440, STP14, TPR2, ABI3, AT3G07510, AT3G63070, PKR2, AT1G78200, GSL09, FLS6, AT5G23350, AT1G69572, AT3G15380, AT5G60760, AT5G11770, AT1G59630, AGL28, HEMG2, LCR49,
AT4G39860, CYP705A12, AT5G11140, GEX1, AT4G38825, IQD3, AT2G26270, AT2G33509, AT4G37510, AT3G63020, AT1G36925, OFP2, AT1G03730, AT5G62820, AT3G62060, AT1G75880, AT1G43720, AT1G22882, FUT8, AT1G17665, AT2G45540, AT1G62870, AT1G05577, AT3G22723, AT4G32340,
AT2G28870, AT1G21975, AT1G77145, AT3G29633, AT5G45540, AT1G26761, AT5G02021, AT3G06770, GSTL2, AT3G25130, AT3G57072, AT4G35720, AT1G48610, AT5G22090, 4CL1, AT3G10120, AT5G65575, AT4G15670, AT3G60800, AT2G33620, AT3G07110, ECT5, AT2G33320, EMB3144, BGLU16,
ALMT9, BOP2, PAPS3, AT5G07800, AT4G02900, ASN1, IRX9-L, FUS3, SFP1, AT4G20040, AT2G32850, AT2G47390, KUP9, GMD1, AT5G39250, ROPGEF2, AT1G06420, AT1G69790, AT2G44220, AT2G26730, AT3G45093, AO, AT5G22730, AT3G53950, AT3G30220,
EIN4, AT3G18470, AT2G18590, ELC-Like, AT3G13630, HAC5, THE1, AT4G18840, AT3G20395, COPT3, AT4G30330, AT3G57700, MMT, AT5G22180, AT1G53060, IDD7, AT3G44960, SCPL27, AT3G59540, AT5G65300, BAN, AT2G14045, AT3G14730, AT5G55860, AT4G20160,
MOL1, AT5G53451, GYRB2, FAP2, AT5G47180, AT4G15160, CID4, YUC7, PEN1, AT5G52882, AT1G26590, CYP81D11, AT1G72070, GUS2, UFO, AT4G25160, MYB118, AT5G67200, CHX24, AT3G49440, DGR1, AT2G03350, AT2G15590, AT1G48200, CYP71A22,
TAG1, DAD1, AT3G57710, AT1G74510, GOS12, AT1G61065, RUL1, AT1G52320, SYP42, AT5G40150, OXS2, AT3G07230, AT1G45332, AT4G02480, AT3G57460, MYB80, AT4G01895, WOX4, AT5G64816, ATHM3, ATN, AT3G17750, AT5G59110, AT5G37474, AT1G14518,
AT5G48800, AT1G51480, AT1G09410, AT1G01270, AT3G43431, AT3G54550, AT3G07540, AT4G12731, RNS3, sks4, AT3G11760, FD, PEPC1, NST1, AT3G61920, SHP2, SBT4.12, ROC7, AT4G39985, AT5G01170, AT3G10915, AT3G59020, AT3G29797, AT5G15815, AT2G18876,
UNE16, AT2G46520, AT1G02070, WRKY18, LOL1, AT2G21640, LBD24, AT1G70870, AT3G62380, AGP27, AAC1, AT5G16285, G6PD2, AT5G62620, AT2G36550, EPS1, TOM22-V, AT-HF, AT4G26130, AT5G44550, AT3G16560, AT2G03270, MIR167a, AT5G02330, AT1G70470,
ENDO5, AT4G31000, AT5G06380, cdc2cAt, AT5G15254, HUA1, SYP32, AT1G44674, AT5G53730, AT3G13594, VDAC2, EXL7, AT4G23440, AT1G11185, PLL1, AT1G58410, AT3G03790, NPY2, AT4G39700, CSY5, AT3G32940, TPR16, AT2G30710, AT2G25920, AT3G21910,
BTI2, GTC2, MIR837, AT5G63180, AT3G28820, SAC51, AT5G63120, AT2G05760, AT2G27730, SPC98, RPT5B, PRK5, EDA7, AT2G24800, NRS/ER, NCLPP7, HCF106, bZIP2, PPa2, AT5G09462, AT5G38930, AT2G16050, ARK3, AT4G36860, AT2G25605,
VPS46.1, AT3G47348, AT1G74410, PDE334, AT4G17350, AT3G19055, OFP1, PRA1.A2, AT5G16567, AT1G58090, AT5G14540, OPT3, AT1G68552, SIG2, RALFL33, AT5G65490, GRXC1, AT5G38170, KCO2, AT5G04350, AT1G12760, AT1G22700, AT5G51270, VAMP721, NTL9,
PIS2, SCPL19, AT4G04960, RGF5, AT2G24880, DTA4, AT2G27680, SRS7, IDL1, AT1G29950, SNOR105, PIN8, AT1G06840, AT5G64710, PC-MYB1, AT3G49055, AT5G19870, AT2G27130, AT1G16635, AT4G09970, AT3G07320, NAT8, AT3G23680, AT4G28650, AT1G21140,
AT5G46710, AT5G09445, AT3G46680, AT1G25550, AT3G58760, AT5G57150, AT1G49500, CPR1, GPT1, AT3G12040, AT3G57940, PR-1-LIKE, AT2G30050, PAB1, XBAT34, AT5G56810, AT4G16580, AT4G13990, AT5G39480, AT4G28690, AT3G52480, AT1G75620, AT5G32619, MNS1, ENODL17,
MYB25, SWEET12, TXR1, AT2G19790, AT1G32172, AT5G21090, AT2G10965, AT3G02880, PSK5, QC, AT4G10940, AT5G42940, CYP722A1, SDE3, PBB2, SUT2, AT3G62050, GLN1.3, AT5G51360, FUR1, AT5G55530, AT3G04470, AT1G54095, AT3G58000, AT1G80325,
AT4G31985, GDU2, AT1G73900, SWEET9, PP2-A13, GH9B8, AT5G36190, NUDT5, AT2G03630, AT5G04550, ERD6, ACL, AT3G60450, SEP2, AT2G46250, AT1G27150, WIP3, TASIR-ARF, SAP130a, AT1G78110, MUB4, TTA1, AT3G16970, AT5G39490, AT1G73850,
PUP2, AT1G20380, AT2G40500, AT1G63820, AT4G21310, AT1G74456, AT3G52740, PIP1;5, FLK, UBA1A, XTH32, AT4G18280, EXO70D1, AT1G25300, RALFL3, MYB85, PCL1, B160, AT5G26290, AT2G46550, PLDALPHA3, MTO2, DGK7, AT4G01593, CRR6,
AT2G27500, AT4G08035, ENODL14, AT1G06060, RING, AT4G31130, AT4G04690, EXL2, PDE135, AT4G22285, VCL1, SDR3, AT4G11320, AT3G17998, AT1G35190, AT4G15840, AT3G57880, AT1G28090, AT3G45430, AT2G21180, AT3G03440, ABCG9, CRCK3, CRK7, AT2G22270,
GSTU22, AT5G07260, AT1G22600, ASA1, AT3G28330, AT2G18193, AT4G11910, PDV1, NAC032, MAP2B, AT5G41180, AT5G67090, AT1G70990, AT4G01460, VGDH2, AT1G77310, AT4G37180, ROP9, AT3G07920, AT3G56430, AT1G17145, AT1G07210, AT1G07300, AT1G77400, DOF2,
MAP65-1, SYTB, AT3G13020, AT4G23860, PHIP1, AT1G70280, SPI, AT3G27390, AT2G20780, AT3G25700, At17.1, SDT, AT5G11910, AT5G60730, KCO3, AT2G25690, AT1G31250, AT5G56880, AT3G54150, AT5G15660, AT5G50780, MEE45, AT5G15640, ATL3, AT3G02290,
AT2G40620, AT5G41470, AT2G34510, AT2G20100, VPS15, AT5G16286, AT3G17030, PHYB, RCI2A, FHL, NSP1, AT3G14160, NAC005, ASP1, AT5G17190, AT1G62305, WVD2, NANA, AT5G14770, AT2G24030, AT1G22060, AT3G59580, AT2G26267, LUL4, AT3G17261,
AT4G31640, AT-HSFA7B, AT5G01020, AT1G69825, AT1G62210, AT1G11220, AT2G13720, HDG11, AT3G29034, SAP, AT3G26460, bZIP4, NF-YC11, AT1G80360, AT5G02950, AT2G45590, PBL1, MYB4, MTO3, ECT7, HHP1, AT3G25590, AT2G46455, REV, RCK,
AT3G27420, AT3G23685, AT4G07524, PTL, AT5G36925, AT5G57330, AT5G24690, RCAR3, AT1G13230, AT5G10990, RR16, HVA22C, ARIA, ASD2, AT2G32050, AT1G59550, AT3G09340, RAN-1, AT2G34540, CAP1, SINAT2, APS2, AT5G39770, RPL9, MIR157a,
HB52, AT2G29810, AT3G45390, AT5G57010, AT2G40120, Tudor2, AT5G59105, AT5G26160, ENODL16, AT3G17080, FKD1, AT1G28190, AT1G43000, AT5G41750, HDA9, AT5G25050, AT5G49610, AT4G16720, AT4G14226, AIF1, AT3G28520, CRF6, AT1G55546, SNX2b, AT2G17650,
AT1G66250, AT3G25640, ALL1, AT1G09250, MYB100, AT2G22460, HIT3, AT2G42700, TBL32, AT2G21187, BAK1, RIN1, HAM4, AT1G69250, AT4G01020, AT1G20550, AT4G01575, CRF8, AT5G61495, TT7, AT5G50150, AT3G29830, NFU1, AT2G24280, YUC2,
AT3G55050, HDG12, AT2G43795, MTA, STM, GALS1, TPS10, AT5G64342, AT5G17840, AT3G11210, MEE18, POR C, TBL42, RHA2B, MSD1, AT1G76190, AT3G15800, AT3G44800, AT5G22490, ANNAT4, AT4G31895, XIG, AT4G32600, AT3G45230, AT1G30600,
AT1G06560, AT3G48840, NOL, AFP2, HSFA6B, ELIP2, AT5G50801, AT3G54160, WAV2, AT1G31430, FTSH1, BOU, AT2G48090, VPS60.1, AT2G19710, SKS1, AT5G47970, AT1G27240, NAC052, AT1G78190, AT3G13062, AT2G45100, AT1G18871, AT2G37200, AT2G31730,
CYCA1;2, AT5G19875, AT1G63950, AT3G15980, AT5G10830, AT5G39380, AGP9, AT3G48820, EMB1080, AT3G58220, RABA1f, BON3, AT5G62576, ITPK4, NTRC, BCA3, AT1G21520, SPA4, AT2G19210, AT2G18530, AT4G15990, SUA, MST1, AT5G63130, AT3G56408,
LST8-2, PRA1.H, AT1G21090, AT2G35820, AGL20, ABCB12, IDH2, AT1G04290, LAX1, SP1L2, AT5G51110, TRM30, AT5G42570, REM22, MEE13, MT2B, AT1G76620, ckl7, IBR5, AT3G19085, AT2G32487, IDH-VI, AT2G04020, ABO5, MYB86,
EMB2759, AT3G49960, AT2G31490, AGD9, AT5G52280, PIR121, AT1G53633, TRFL5, PGA4, CLE45, NRAMP2, AT3G28990, D6PK, AT2G21260, PARP1, NAI1, AT4G00880, CSP3, CML11, AT1G49560, WRKY39, AT3G03700, NodGS, NRPD7, AUR1,
AT5G17500, AT2G28320, AT2G16750, UMAMIT31, AT5G38080, AGO9, AT1G69520, AT3G06590, AT1G76660, AT1G43680, AT2G26230, PIF7, AT3G59070, AT3G07720, AT5G06610, PGR3, SHB1, AMT1;2, AT1G55680, AT4G35510, SUS6, AT1G52110, LCR69, WHY3, AT2G34730

Regulon: CDF3 binding targets
Family: C2C2dof
Product: cycling DOF factor 3
GEO sample: GSM1925187
